Transcription factor: ZNF157 (zinc finger protein 157)
Species: Homo sapiens
Database: ChEA3 tissue library, adipose
Content: genes co-expressed with the factor in samples of this tissue

Co-expressed genes (300):
BNIP3P25, RP11-332L8.1, SFR1P1, FAM204BP, MTND2P11, CYP2C44, DPPA3, RP11-345I18.4, RP11-331H13.1, RNF11P2, RPS10P18, RP11-123C21.1, RP11-712B9.6, RP11-119H12.3, RP11-277I20.2, SAR1AP3, PWWP2AP1, DNAAF6, CALM2P4, DUX4L32, MTCYBP17, SETP11, RP11-71C5.2, RP11-231N9.1, RP11-88H1.1,
RP11-701P16.3, AC107081.1, KYNUP2, RP1-164L12.1, CTA-85E5.7, COX6B1P3, PABPC1P1, CCDC60, FOXI3, RP11-618I10.4, CTC-512J14.5, RANP3, HSPE1P27, RP11-210K20.6, KCNA6, HMGB3P18, OR2R1P, PNPLA1, PRDX2P1, RPS7P7, RP11-25J3.2, ARMC3, SINHCAFP1, KLF17, RP5-1073F15.1,
AC115115.4, LRRC10, RP11-317F20.2, AC006946.12, OR52D1, RP11-632K20.8, TIMM9P2, IFNK, RP11-712L6.8, RPL36AP33, CTA-313A17.5, RPL21P41, RP11-332O19.2, USP9YP4, ADAM5, NDUFB9P1, CTD-2623H2.7, GSTT4, CLUHP4, RP11-471L13.3, RP11-101O6.2, RPL23AP90, AC007327.6, PSMA2P1, BNIP3P27,
USP17L4, AL132640.1, UGT1A2P, SLC25A15P4, RP11-527L4.9, RP11-1110J8.1, MORN5, HSPE1P13, MRPL49P2, RP11-99A14.1, RP11-49E18.1, FTH1P25, MARK2P5, RPL23AP55, RP11-330C7.3, AP000687.1, EGLN1P1, MTND5P25, OR52P1, RP11-511H9.3, IGBP1P1, UNGP1, JTBP1, TSPYL6, RP11-177A2.5,
NEK2P2, SNRPGP9, LEMD1, RP1-274L7.4, RP11-182J1.11, HMGN1P36, RP11-3M1.3, RP5-1092L12.2, RP11-129B9.1, KLF4P1, RP11-115P21.1, GRAMD4P7, PCDHA14, MGAT4EP, RP11-296I10.5, OVCH2, EPS15P1, GAPDHP45, FAM81B, BNIP3P11, H3P16, FTH1P24, IFNW1, RP11-29H23.6, CTC-398G3.1,
CA15P2, LIX1, RPL29P25, ATP5MC2P3, ZIM3, GOLGA2, AGGF1P1, OACYLP, RP11-613F22.6, SPMIP5, RP11-472I20.6, RPL13P, RP11-1267H10.2, GLULP4, SEZ6, AL049794.1, RPL21P135, CCNB1IP1P3, RP11-239C9.1, RP11-309P22.1, MTCO1P15, KRT18P62, ERN2, SPATA46, COX6CP10,
CD300LD, AC104058.1, AL772307.1, ASNSP6, H2AB1, TPT1P5, MTND5P26, RFKP1, RPL32P34, SALL4P7, ARPC3P1, RP11-79L9.2, RNPS1P1, FBXW10, CHRNA2, CHRNA10, CALHM1, FABP5P2, PAPOLB, RP11-1109M24.14, LRRC46, RP11-829H16.5, RP1-228P16.7, ANXA13, PDCD6IPP2,
RP11-455G16.1, ZNF970P, RP11-792A8.1, RP11-146D12.6, RP11-327I22.3, RP11-532L16.1, RP11-430H12.2, RP11-62H7.3, TPT1P10, CEP295NL, RP11-75A9.3, ATP5MGL, SULT1C5P, RP11-115C21.4, HSPA8P19, NAP1L6P, ZNF723, DUX4L46, RP11-305E17.4, GS1-165B14.2, RP11-73E6.2, RP11-548K12.2, GVQW1, TPM4P1, COX7B2,
TRHR, AC026248.1, RP11-355O1.7, RP11-265D19.6, RP1-190J20.2, ACOXL, HAO2, HAUS1P1, POU5F1P5, RP11-365D23.4, COX5BP2, RP11-460N20.4, HMGB1P10, FREM3, SULT1C2P2, GLB1L3, RNF138P1, IQCF3, HMGB1P23, MPPED2, CSMD3, AC008072.1, C1orf167, ARL5C, CPN2,
CTD-2033D24.2, IARS2P1, BEND4, RP11-511B23.4, RP11-24B13.2, RP1-128O3.5, AL596220.1, SPINT3, RFTN1P1, PUDPP2, L1TD1, RP13-582O9.6, PSMD10P2, PPIAL4E, RP11-214J9.1, AC004824.1, AC004824.2, WDR97, CIBAR2, CYP27C1, ATP8A2P3, SEC14L5, RP13-228J13.6, RBM17P3, RP11-673D15.8,
MTCO2P11, GARIN2, AL365202.1, RP1-315G1.1, RP11-337A23.5, NOS2P3, BNIP3P28, KIAA2012, BLACE, PLEKHD1, RPS12P20, ZNF90P3, RP11-290L7.3, RPL3P1, LINC02898, SERPINA10, RP11-210N13.1, RP11-529J17.1, BNIP3P37, LDHAL6CP, RP11-2A1.1, OR7E2P, RPEP4, HMGB3P14, PCDHA9,
RGSL1, AC003080.4, RP11-368M16.6, AC069542.1, RP11-383J24.2, OR7D2, RPS3AP30, TP53AIP1, CTD-2114J12.1, SNX18P8, AC002400.1, C2orf81, RP11-444E17.6, PLCXD2, AC010522.1, BORCS7-ASMT, RP11-793H13.12, RP4-799G3.2, ZNF660, RP11-262H14.5, TPH2, LRRC57, RP11-758I14.2, RP11-364B6.2, RPL5P34
